# PRKAR1A

Organism: Homo sapiens
Source: Enrichr library BioPlex 2017
Set type: proteins that physically interact with the named protein or belong to its complex
Resource: http://bioplex.hms.harvard.edu/

Genes (13):
AKAP11, AKAP3, ANKRD26, GPR161, PALM2AKAP2, PRKACA, PRKACB, PRKACG, PRKAR1B, PRKAR2B, STOML2, VAPB, ZBED1
